Organism: Homo sapiens
Source: Enrichr library Cancer Cell Line Encyclopedia
Set type: genes highly expressed in a cancer cell line relative to other lines
Resource: https://portals.broadinstitute.org/ccle/home

Genes (259):
TRPM4, CEBPE, GPR84, MCEMP1, SIRPB1, N4BP2L2-IT2, IRF8, SEMA3G, TRIM13, BIN2, NXF3, PDZD7, MNDA, KIAA0930, SIRPD, TIFAB, MS4A3, CCDC61, DACH1, ITGAL, DENND3, LOC254559, NCKAP1L, CHST4, LST1,
TBXAS1, HOXA11-AS, IL17RA, HAL, TEX15, ORM2, APOBR, CD4, KCNE1, FUT7, ZFP57, PRR22, SLA, ARL11, TYROBP, LAMP5, CLC, PRTN3, PLD4, P2RX1, HVCN1, MMP21, SYCP2L, BPI, ATP8B4,
PRAM1, CST7, CIB3, NKAPP1, C3orf80, S1PR4, RXFP1, CLEC11A, TSKS, CD300LF, CEBPA, RNASE3, CYTH4, NLRP3, TPTE2P6, PRG3, COL8A2, HSH2D, EMILIN2, CSF3R, HCK, AIF1, CIDEB, SIGLEC7, MATK,
NSMAF, ITGB2, TRIM35, LOC100652740, LOC84989, RNASE2CP, WDR49, FLT3, FRY, LOC100271722, FLVCR2, WT1, HESX1, PARVG, MS4A7, MYBPH, SERPINB10, TVP23C, PROK2, AZU1, NRROS, AK2, LRCH4, P2RY2, LOC152024,
NAPSB, HMX2, GPR132, ICOSLG, C3AR1, LOC339524, LOC100507525, SNAI3, WT1-AS, ADGRE2, FES, LOC643072, BMP8B, LRG1, ZNF521, MT1G, PLPPR3, CCDC169, NLRP12, IRAK3, IL3RA, SPI1, TASL, PRG2, CFD,
SPNS3, PHACTR3, HK3, RNASE2, NIPSNAP3B, KCNN2, PTK2B, CSRP3, CTSG, SLC22A16, LOC100507300, NIPAL2, ADCK5, ACRBP, EMB, SMIM21, TNFSF13B, LOC286367, GFI1, DOK2, FKBP8, NRG4, SLC6A13, TRDC, TGM5,
B3GNT8, COMMD3, RAB37, FRY-AS1, CD33, TIPE2, ORM1, MS4A6A, LOC100506882, TMEM102, GBGT1, LAIR1, ATP6V1C2, ARMH1, C16orf86, CHCT1, LOC100288432, N4BP2L1, MLC1, ZNF556, GPR85, TSPOAP1, C1orf162, SPN, MEF2D,
CELA1, ELOVL3, NKG7, KCNAB2, CAMKK2, LOC284933, SYMPK, CD180, CCL23, TTTY14, COLQ, UPK3A, OOSP2, UBE2W, SLC11A1, UTF1, TREM2, MPO, CACNA2D4, LYZ, UPB1, ALOX12, F13A1, IL12RB2, CD300LB,
ZBTB33, SHANK1, MYO1F, STAR, CD300A, CFP, SIGLEC17P, RNASE6, CHI3L1, DCANP1, SERPINI2, LOC283761, STAC3, PIWIL4, LOC100506014, CSF2RA, LAT2, LYST, HOXA6, CPSF1, RRN3P2, EPX, LOC285954, LILRB4, ADGRG3,
MOB3A, HRH4, ELANE, SENP6, CLECL1, SELPLG, CCR2, THBS4, LILRA2, CCL5, CD300C, LOC283143, RASGRP4, LOC283663, TMEM121B, ADGRG5, SHISAL2A, COL23A1, RHEX, CD244, LOC283888, NFE2, ZNF524, WAS, DYNLT5,
CD93, DOT1L, JUND, TONSL, CXCR2, PPP1R27, C8orf44, XK, RREB1

Gene set: MOLM13 HAEMATOPOIETIC AND LYMPHOID TISSUE
